# small GTPase-mediated signal transduction

Organism: Aspergillus nidulans FGSC A4
Source: Gene Ontology annotations
Aspect: biological process
Evidence codes: IBA biological aspect of ancestor; IEA electronic annotation; IMP mutant phenotype

An intracellular signaling cassette in which a small monomeric GTPase relays a signal.

Genes annotated directly (2):
- ANIA_04685 (putative RAS small monomeric GTPase (Rsr1)): involved in, IBA; IEA
- ANIA_03842 (Rab family GTPase rabB): acts upstream of or within, IMP PMID:20534811

Genes annotated directly: involved in, IBA (9):
rgd1 ANIA_07783 rhbA ANIA_05787 ANIA_05677 ANIA_01025 ANIA_03746 rom2 ANIA_06590

Genes annotated directly: involved in, IEA (8):
ANIA_00449, ANIA_00463, ANIA_02130, ANIA_03092, ANIA_03159, ANIA_04369, ANIA_04795, ANIA_05895

Further genes annotated to more specific terms (10):
ANIA_00163, rasA, ANIA_08751, capA, ANIA_10251, ANIA_06288, ANIA_01545, ANIA_00655, ANIA_02459, rasB

Identifier: GO:0007264
Synonyms: small GTPase mediated signal transduction
Parent terms: is a intracellular signaling cassette
Child terms with annotated genes: Ras protein signal transduction (9); Rho protein signal transduction (1); septation initiation signaling (5)
